# NEDD8 ligase activity

Organism: Canis lupus familiaris
Source: Gene Ontology annotations
Aspect: molecular function
Evidence codes: IEA electronic annotation

Catalysis of the transfer of NEDD8 to a substrate protein via the reaction X-NEDD8 + S = X + S-NEDD8, where X is either an E2 or E3 enzyme, the X-NEDD8 linkage is a thioester bond, and the S-NEDD8 linkage is an isopeptide bond between the C-terminal amino acid of NEDD8 and the epsilon-amino group of lysine residues in the substrate.

Genes annotated directly (1):
- RNF7 (ring finger protein 7): enables, IEA

Identifier: GO:0061663
Parent terms: is a NEDD8 transferase activity; is a ubiquitin-like protein ligase activity
